# autosomal dominant primary microcephaly 27

Organism: Xenopus tropicalis
Source: Alliance of Genome Resources disease annotations
Evidence codes: IEA electronic annotation

A primary microcephaly that is characterized by small head circumference apparent in early childhood and associated with global developmental delay manifest as delayed walking, inability to walk, impaired intellectual development, and poor or absent speech and that has material basis in heterozygous mutation in the LMNB2 gene on chromosome 19p13.

Associated genes (1):
- lmnb2 (lamin B2): implicated via orthology, IEA based on LMNB2 (Hsa)

Identifier: DOID:0051038
Synonyms: MCPH27
Parent terms: is a autosomal dominant primary microcephaly
